Organism: Homo sapiens
Source: ChEA3 tissue library, other lower GI
Content: genes co-expressed with the factor in samples of this tissue

Co-expressed genes (300):
SRRT EVL CIRBP PABPN1 FHIP2B KAT2A DUS1L NXF1 RGL2 TSC2 SGSM2 INPPL1 SOX13 SAFB2 HSF4 BRD2 ARFGAP1 OBSL1 STK25 GRIPAP1 CDK10 SPATA20 PTOV1 TBC1D9B ZMIZ2
SUPT5H PPP6R2 TBCD GYS1 CDK16 PPP2R1A SH2B1 SH3GLB2 PABPC1L CSNK1E CLK2 ATF6B INTS11 CCDC57 TUBGCP6 WDR6 PLA2G6 UBA1 CD81 SMPD4 SNRNP70 SGSM3 NCKIPSD DDOST ILF3
TAF1C HS6ST1 MATCAP1 PLXNB1 XRCC3 ATG4B TTLL3 NELFCD SYVN1 UBTF HDAC10 NISCH ZNF512B SIN3B TPI1 PPIL2 PIAS3 GOLGA2 PPM1G LZTR1 RHOT2 CTDSP1 IFT140 MAPK8IP3 HDAC6
GIGYF1 DENND4B SUGP2 CYTH2 PPIA CD151 ANAPC2 U2AF2 GORASP1 INO80E CXXC1 KMT2B TYK2 CHKB EMC10 DAZAP1 ARF1 AP3D1 BRAT1 ALDH4A1 PPIB SYMPK DDX39B PTPN18 TNPO2
TRIM28 FLOT1 ATP6AP1 PRKCSH PFKL CCNL2 SMARCC2 BAG6 TMEM129 RPL3 NPEPL1 KCNC3 MTA1 FKBP8 PSMD3 HID1 CHTF18 SUFU DNM2 CORO1B PGAP6 RPL12 ATP13A1 RANGAP1 SYNGAP1
SAFB RER1 SNAPC4 TSPYL2 MBD6 TOP3B EIF5A SSH3 ZNF862 SF1 ACTR1B CDK5RAP3 CSNK1D HDAC1 TAFAZZIN SRRM2 APBB3 MCM7 TMEM101 ZNF692 LSS GDI1 NFE2L1 UCKL1 MED24
TMEM94 BAP1 CDC37 PIGQ SLC41A3 PTBP1 TBC1D10B CNDP2 EIF3C ELAC2 WDR5 ACADVL CYB561 FLYWCH1 TLE1 RING1 AUP1 UPF1 DDX11 TMEM259 AKAP8L ARHGAP33 WDR90 HSD11B2 PCED1A
CNOT3 AAMP NUDCD3 JMJD7-PLA2G4B RAB11B ATXN7L3 NFATC2IP CRTC2 POLDIP3 AC093838.4 SCRIB CANT1 SEC14L1 MAEA ARFIP2 CELSR1 STK36 TMEM63A MT-CO3 SLC44A2 BTBD2 WFS1 RPL7A SLC25A29 USF2
FASTK CDK9 COASY HGS ZFTRAF1 CAPN1 PPP4C PRPF19 RPS3 RABL6 DGCR2 ENTREP1 CPSF1 DCTN1 MAN1B1 ELAPOR1 RBCK1 IGSF8 MRFAP1 AC005077.14 GUSB PLXNB2 AIFM1 IP6K2 TSPAN17
SMARCD2 AKT1 NUP62 DNAJB2 THAP4 LGALS3BP HDAC7 RANBP3 UNC45A P4HTM IDUA SEMA4C RP11-344N17.15 PTPA IVD NAT9 RP11-22B23.2 MEN1 TRPM4 CFL1 ZFYVE21 RXRB TLE5 EHMT2 ALPL
RPS11 CYBC1 PPP1R13B ATN1 PAQR4 MLLT6 STK11IP NIBAN2 DBNL ZNF513 RANBP10 PLXNA3 LENG8 HMG20B SLC39A7 ZNF282 PLEKHG5 EIF4H SLC12A9 ADAM15 TBC1D16 HERPUD1 COL7A1 NADK NPDC1
ERAL1 D2HGDH ACAP3 ABCD4 TMSB4X ARHGDIA ARRDC1 NDRG2 FZR1 SGSH SPPL2B SLC38A10 AHSA1 CHMP1A MXD4 ARFGAP2 HNRNPUL1 PLOD1 STRN4 RALY ARHGEF1 SF3B2 FAM193B SSRP1 GMPPB

Transcription factor: ZNF76 (zinc finger protein 76)
